Organism: Canis lupus familiaris
Source: Gene Ontology annotations
Aspect: biological process
Evidence codes: IBA biological aspect of ancestor; IEA electronic annotation; ISS sequence or structural similarity

Genes annotated directly (2):
- PICK1 (protein interacting with PRKCA 1): involved in, IBA; IEA
- VEGFA (vascular endothelial growth factor A): involved in, ISS

Genes annotated directly: involved in, IEA (13):
ANGPT1, ARRB2, ATAD1, CD63, EGF, GREM1, MAGI2, NTF3, PLCG2, SFRP4, SYK, TBC1D5, WNT3A

GO term: positive regulation of receptor internalization
Any process that activates or increases the frequency, rate or extent of receptor internalization.
Identifier: GO:0002092
Synonyms: up regulation of receptor internalization; up-regulation of receptor internalization; upregulation of receptor internalization
Parent terms: is a regulation of receptor internalization; is a positive regulation of receptor-mediated endocytosis
Regulates: positively regulates receptor internalization
